diadenosine triphosphate catabolic process (GO:0015964)
Homo sapiens, miEAA, GO Annotations indirect mature

microRNAs (4):
hsa-miR-143-3p, hsa-miR-217-5p, hsa-miR-331-3p, hsa-miR-625-5p
